# Absence of labia majora

Organism: Homo sapiens
Source: Human Phenotype Ontology gene annotations

Genes with this phenotype in their diseases (3):
- CHRNG (cholinergic receptor nicotinic gamma subunit): autosomal recessive multiple pterygium syndrome (OMIM:265000); Autosomal recessive multiple pterygium syndrome (ORPHA:2990, occasional)
- MAB21L1 (mab-21 like 1): Cerebello-oculo-facio-genital syndrome (ORPHA:495875, very frequent)
- MYH3 (myosin heavy chain 3): Autosomal recessive multiple pterygium syndrome (ORPHA:2990, occasional)

Identifier: HP:0008729
Synonyms: Absent vaginal lips
Parent terms: is a Abnormal labia majora morphology
